# contractile fiber (GO:0043292)

Organism: Caenorhabditis elegans
Source: WormEnrichr library Coexpression Predicted GO Cellular Component 2018
Set type: genes predicted for the term from their co-expression with genes already linked to it

Genes (151):
acr-8, act-4, agxt-1, alp-1, anmt-3, apl-1, aqp-4, arl-3, asd-2, ast-1, atf-2, atf-4, atf-8, B0198.3, B0310.1, bam-2, bbs-1, best-14, best-3, bgal-1, blmp-1, bro-1, C26B9.5, C26C6.9, C29F5.1,
C56G2.4, cav-2, cdk-14, ceh-22, ceh-31, ceh-34, che-13, che-2, cpn-3, D2092.4, daf-19, daf-6, deb-1, dma-1, dnj-24, dpy-7, dsl-6, dsl-7, dyc-1, dyf-1, dyf-18, eff-1, egl-13, egl-15, egl-30,
egl-44, ehn-3, elp-1, elt-3, exc-5, exc-7, F11E6.8, F20D6.11, F25E2.3, F26E4.3, F44A2.5, F53F10.1, F54D1.6, fos-1, frm-2, ftt-2, gid-2, gsnl-1, his-41, his-71, hlb-1, hlh-13, hlh-15, hlh-6, hot-5,
ift-20, ift-74, jkk-1, K02G10.5, kgb-1, kin-2, kin-29, klp-3, lev-1, lev-11, lgc-20, lgc-27, lgc-34, lgc-43, lgc-44, lim-7, lim-9, lin-1, lin-18, mab-31, mab-9, mca-2, mdl-1, mls-1, nab-1,
ndx-1, nhr-3, nhx-5, nstp-3, nsy-4, osm-6, pat-10, pat-4, peb-1, pmk-3, pqn-24, ptp-1, ptr-25, rfip-1, rhgf-2, rpl-11.2, rpl-23A.1, sdpn-1, sem-4, sfrp-1, smp-1, sup-12, sup-9, syd-9, T15B12.1,
tag-343, tsp-11, tsp-14, tsp-16, tsp-17, ttx-1, twf-2, twk-11, twk-18, twk-31, twk-35, unc-115, unc-15, unc-3, unc-82, unc-86, unc-95, unc-96, unc-97, unc-98, vab-3, W03G11.3, wrk-1, ZC443.1, zipt-16,
zyx-1
